Transcription factor: SOX3 (SRY-box transcription factor 3)
Species: Homo sapiens
Database: ChEA3 tissue library, osteoblast
Content: genes co-expressed with the factor in samples of this tissue

Co-expressed genes (300):
TUBB8P8, RP11-1252D15.1, RP4-566D2.1, PRADC1P1, AC009238.6, ATP5MGP3, CTD-2576D5.2, OR6C65, RP11-467L13.4, RP11-57G10.1, RP11-88L20.1, RP11-989E6.1, SNRPCP10, TRAJ10, TRBV13, VN1R9P, CTD-2022H16.3, CTB-113I20.1, AC010184.1, RP5-967N21.7, MEIKIN, SPINK8, KLHDC7A, LAIR2, RP11-717A5.1,
RP11-374M1.7, AP002414.1, POU2AF2, RP4-603I14.3, RP11-448K10.1, UBFD1P1, CDH12P4, AC092106.1, LY6H, CST4, HS3ST6, DUTP8, FTLP12, KRT8P22, DEFA3, PTGER4P3, DYNLL1P2, SUB1P2, IFIT6P, RP11-365H23.1, RP11-385J1.3, MTCYBP13, AC093106.6, SPANXN5, ODAD2P1,
RP11-317B3.2, CBX3P5, CDH12P1, CDH12P3, RP11-974F13, PRKAG1, ANKRD62P1, PROS2P, CTC-448F2.3, SSX6P, RP11-558O12.1, TRIM53CP, PNMA5, MTND6P17, AC108059.2, DEFB127, DEFB128, OR1AC1P, RP11-23B7.4, RP11-778D9.4, RP11-404K5.1, DHCR7, AC016700.4, MTCO1P39, SLC35D3,
RPL35P1, RP11-409K20.7, PUDP, PNRC2P1, FADS2, CLYBL, TCP11X1, CTD-2026G22.1, RPSAP34, RP11-466G12.2, GML, RP11-137J7.3, AF165138.7, OR7E21P, NIPA2P1, SCDP1, DBIP2, PPT1, CD8B, RP11-326I11.1, RPS27P23, DHCR24, RPSAP60, RASGEF1C, COQ9,
CCDC175, DPH3P1, EBLN1, DSPP, DNAJC8P1, HSPA8P1, COPZ1, ACTR5, NKX2-6, AC007272.3, CEACAMP8, AP002884.2, H3P41, RFPL4AL1, CTD-2213F21.1, EIF4BP1, MTND3P13, ACO2, CCDC71, FHL5, OR52K3P, RFPL4AP6, PNKDP1, MVK, RP11-151F5.2,
RP11-546B8.6, AC007679.1, SLC26A7, FDFT1, RP11-189G24.2, DCAF4, SCARB1, GATB, INTS14, GFRA3, RP11-357K9.2, PSMC1P1, GABARAPL3, PLPBP, RP11-124D9.1, FOXN3P1, KB-1589B1.4, EIF4BP6, APEH, ELOVL2, RP11-548K23.11, MVD, UBE2Q2P11, STRA8, POLDIP2,
KDM8, TGM4, PPIAP19, CTB-14A14.2, APEX2, KRT18P28, FBXO4, TRIM49, AC243734.1, NUBP1, RP11-25P11.2, KRT18P18, BIN1, RPL23AP45, PES1, WHR1B, CTC-308K20.4, MTCO2P9, TRAJ13, KCTD14, CDK4, THEM6, TRAP1, ACOD1, RP11-864I4.1,
CDPF1, DERL3, PDE2A, CCL8, ARPIN-AP3S2, EIF4A1P10, DDX19B, AAR2, RNF126P1, CCDC22, CNDP2, ATIC, TIMM22, FDPSP1, LRRC20, CNRIP1, USP39, RPL12P14, RP11-552J9.9, RP11-79P5.3, SAMM50, RIBC1, KLF1, RPUSD2, NFYC,
RP11-22C8.1, RP11-419L20.2, MIP, FARSA, ACTL8, PYCR3, AC128677.3, QARS, HADHA, AC243790.1, RP11-227G15.6, HMGB1P1, AC000041.8, RLN3, ALG1, KATNB1, SPANXA1, SPANXA2, RP11-163G10.4, YR211F11.2, CTD-2576D5.3, HMGB1P35, RP11-495P10.4, WDR25, OPN1MW,
RP11-613G13.1, ART5, YJU2, JMJD7, L3MBTL2, RP11-544M22.13, MRPL37, SULT1A4, RP11-561N12.1, FOXD2, WDR82P1, DARS2, ERG28, AHSP, SNRNP40, C1orf74, TGM3, RP11-757F18.3, AC013399.3, RP11-318K12.1, RP5-1097F14.1, NEDD8-MDP1, RUNX3, TUBB4A, CICP19,
ADSL, KARS1, SMYD5, ZNF815P, TMX2, AC004941.5, RP11-472G23.3, MYG1, BPIFB6, RPSAP15, URM1, PDCD2L, NSDHL, MRPS36P4, PEF1, GPN1, RP11-49G2.4, RP11-261C10.8, PLAAT5, AP000889.1, PSMD3, CIAPIN1, ZDHHC22, AIMP2, PSMF1,
RASSF10, RP11-266L9.4, ATP6V0D1, MPV17L2, RP11-467D10.2, ASB12, CYB5B, IMMT, IZUMO1R, CSAG2, CICP20, RPL39P34, RP11-175B9.3, MTHFD1, EIF4A1P2, SNX12, FDPS, ALAS1, AC026271.5, BAG6, SDHA, GPR156, EEFSEC, RPL35P4, BAK1
